cation binding
Mus musculus, Gene Ontology annotations

Binding to a cation, a charged atom or group of atoms with a net positive charge.

Identifier: GO:0043169
Parent terms: is a ion binding
Child terms with annotated genes: AMP binding (20); glycine binding (14); spermidine binding (2); putrescine binding (2); cocaine binding (2); thiamine binding (1); thiamine pyrophosphate binding (8); phosphatidylcholine binding (29); choline binding (6); arginine binding (7); dopamine binding (7); acetylcholine binding (12); metal ion binding (2121); serotonin binding (11); epinephrine binding (5); norepinephrine binding (4); histamine binding (1); pyridoxal binding (2); L-leucine binding (6); serine binding (4); L-tyrosine binding (2); S-adenosyl-L-methionine binding (21)
Aspect: molecular function
Further genes annotated only to more specific terms: 2238
Evidence codes: IEA electronic annotation; ISO sequence orthology; ISS sequence or structural similarity

Genes annotated directly (2):
- Rida (reactive intermediate imine deaminase A homolog): enables, ISO
- Parn (poly(A)-specific ribonuclease (deadenylation nuclease)): enables, ISS; ISO

Genes annotated directly: enables, IEA (15):
Amy1, Amy2a1, Amy2a5, Gbe1, Ilkap, Pdp1, Pdp2, Ppm1a, Ppm1b, Ppm1d, Ppm1e, Ppm1f, Ppm1g, Ppm1k, Ppm1l
